Pathway: S1P1 pathway
Species: Mus musculus
Database: NCI-Nature Pathway Interaction Database, Enrichment Map gene sets
Note: members projected from human orthologs

Genes (19):
Abcc1 Gnai1 Gnai2 Gnai3 Gnao1 Gnaz Kdr Mapk1 Mapk3 Pdgfb Pdgfrb Plcb2 Plcg1 Ptgs2 Rac1 Rhoa S1pr1 Sphk1 Vegfa
